MP_NEONATAL_LETHALITY_COMPLETE_PENETRANCE
Mus musculus, MSigDB 2026.2.Mm, Mammalian Phenotype Ontology

death of all organisms of a given genotype in a population within the neonatal period after birth (Mus: P0)

Exact source: MP:0011087

Members (535):
Pptc7 Hes7 Bloc1s2 Cyp11a1 Proc Bpnt2 Dgkd Bcl11a Eif2s1 Crppa Sin3b Cldn1 Sox5 Lgr5 Ccdc47 Fuz Vsx2 Hat1 Igf1r Gpc6 Ret Slc32a1 Phox2b Ackr3 Cask
Gskip Cbx4 Spi1 Dusp16 Gata1 Amer1 Atp1a2 Runx2 Lbx1 Ift25 Il6st Dscam Ada Six2 Slc6a9 Tcf4 Nbea Hdac2 Ripply3 Cxcl12 Prrx1 Cnn3 Slc5a3 Dlx2 Thap11
Lifr Ptf1a Slc18a2 Pkd1 Gorab Gdf11 Suco Fgf10 Ccp110 Ntrk3 Osr2 Rspo2 Pot1b Cadps Kif5a Fkbp10 Yy1 Hnrnpa3 Tcf7l2 Barx1 Met Spink5 Carm1 Pds5b Sox9
Lrp4 Pou3f3 Arx Cilk1 Dlx5 Creb5 Foxi3 Ehbp1l1 Kif2a Hells Ptges3 Zeb1 Foxf1 Alx1 Atp2a1 Creb3l2 Ptbp2 Cdkn1c Hoxa2 Lamc1 Rapsn Itga3 Lpcat1 Fgfr1 Nrg1
Mmut Cers3 Cldn5 Rhot1 Mks1 Ror2 Dync1h1 Twist1 Chrng Grin1 Skor2 Agrn Gnao1 Bmper Cyp26b1 Sema4c Kcnj2 Safb Orai1 Gfra1 Plod2 Phf21a Cdsn Lpl Myt1l
Fzd3 Wdr91 Tbx18 Aldh1a3 Madd Chuk Mesp2 Gls Ilk Bag6 Fgfr3 Ctnnbip1 Scnn1a Ntrk2 Pkdcc Fshr Tie1 Nfib Polb Usp24 Map1b Grid2 Olig2 Robo3 Lrp6
Htt Pou4f1 Edn1 Scd2 Mymx Slc12a5 Cntfr Cc2d1a Kdf1 Hadha Auts2 Inpp5e Nkx6-1 Ubr4 Kif1b Lss Wnt4 Srsf10 Gak Trp63 Wnt9a Cul7 Stxbp1 Disp1 Cacna1c
Trps1 Llgl1 Phactr4 Isl2 Wfdc2 Hikeshi Man1a2 Flvcr2 Scube1 Mad2l1bp Ror1 Atf2 Tnnt3 Arid1a Spta1 Ago2 Zbtb18 Kdm5a Emx2 Grem1 Ppil1 Hexim1 Cyp4f39 Rraga Pex13
Podxl Mnx1 Prdm16 Lamb3 Dok7 Kdm6b Tbx1 Cers1 Pex11b Pthlh Ppp1r15b Hey2 Wnt11 Jun Ssr3 Col11a1 Fgf9 Sfn Lmo4 Cluh Pax2 Cmtm7 Zfp516 Fat1 F5
Mylpf Ybx1 Esrp1 Flnc Gabrb3 Tor1a Scnn1b Tctn3 Msx1 Atg7 Ltbp1 Gsc Rarres1 Sulf2 Dph1 Snrk Igf2r Tgfb3 Pitx2 Nkx3-2 Oat Adam17 Zfp503 Gli3 Spop
Smoc1 Ebf3 Col25a1 Trip11 Caprin1 Tshz1 Jup Foxf2 Gsk3b Grb2 Snapin Fgfrl1 Dhrs3 Col1a1 Chrna7 Elovl1 Kmt5b Rabgef1 Abca3 Glce Lmx1b Kif7 F2 Wnt1 Fstl1
Atg9a Pnpla1 Phf14 Sox11 Rpgrip1l Wnt7b Unc13a Nodal Cep57 Zfand5 Slco2a1 Hand2 Fxr1 Plod3 Pds5a Rtl1 Arl6 Dpp9 Gigyf1 Cyfip2 Nkx2-1 Dhcr7 Tcof1 Stac3 Mycbp2
Ndn Nlk Sall1 Tgm1 Kifbp Ihh Amotl1 Foxg1 Abca12 Klf4 Maf Sestd1 Sp7 Acvr2a Chat Ctcf Neurog1 Nr4a2 Nabp2 Lfng Slc7a1 Dkk1 Hhip Ecel1 Borcs7
Jag2 Wnt5a Efemp2 Birc6 Kcnj13 Mycn Jph1 Rufy3 Epas1 Col27a1 Dbx1 Dnmt3b Gja1 Fah Tacc3 Morc3 Ifitm5 Slc17a6 Kit Myt1 Itgb4 Elovl4 Hpgd Tmem38b Stk40
Mafb Chrna4 Igf1 Ednrb Rcn3 Hs2st1 Grin2b Eif4e2 Pbx3 St14 Slc27a4 Snap25 Ripply2 Musk Tbx10 Tfap2b En1 Pip5k1c Myf6 Sim1 Th Pax9 Nipal4 Crb3 Alox12b
Lrrc32 Psen1 Pth1r Fbxo11 Pdpn Itgav Atg12 Eya4 Sec23b Bin1 Mapk6 Vamp2 Foxc1 Gad1 Fendrr Zswim8 Atg3 Sox10 Hspa5 Slc35d1 Mast1 Eya1 Hoxa1 Aloxe3 Clp1
Fgf18 Pomgnt2 Fbln1 Fus Prdm12 Acan Ascl1 Tgfb2 Acvr1 Cxcr4 Ass1 Dlx6 Ccn2 Hdac8 Npm1 Fndc3b Sox18 Spin1 Zfp750 Fgfr2 Celsr3 Rfx4 Tcf15 Ilf3 Gba1
Tlx3 Irx1 Kat6a Fat4 Atoh1 Top2b Myog Bnc2 Gsx2 Pou2f2 Dcc Bcl11b Ccn1 Plxnd1 Tmem94 Lmnb1 Tcf7l1 Ssr1 Cebpa Kif21a Efnb2 Nfe2l1 Fen1 Ppme1 Tubb3
Nalcn Crlf1 Fst Nmnat2 Atp1a3 Pkp1 Vcan Olig3 Inhba Fbxo45 Dgat2 Pitx1 Hoxb4 Klhl41 Jak1 Unc80 Gpc3 Foxd1 Fgf8 Tbx15 Zfhx4 Shh Hnrnpa1 Col2a1 Adgra2
Tyr Slc18a3 Cyld Xrcc2 Insm1 Otx2 Sox2 Tcf21 Gbx2 Krt10 Scn9a Zc4h2 Ndst1 Slc23a2 Fubp1 Dlg1 Zic5 Tnrc6c Hmgb1 Gt(ROSA)26Sor Kcnq2 Ttl Ggcx Myf5 Bub1b
Lmnb2 Trp53bp2 Hhat Clip3 Nubp1 Cbfb Gdnf Dach1 Ryr1 Clec1b Fkbp8 Gabbr1 Spag17 Rc3h1 Matr3 Chst11 Ift27 Nr3c1 Atg5 Arfgef1 Mapk8ip3 Magi2 Myh10 Atg16l1 Sall3
Flt4 Tshz3 Cep135 Wt1 Gphn Pax6 Sp3 Ece1 Krt5 Otx1
